Organism: Homo sapiens
Source: miEAA, GO Annotations indirect mature

microRNAs (15):
hsa-miR-1-3p, hsa-miR-10b-5p, hsa-miR-124-3p, hsa-miR-139-5p, hsa-miR-142-3p, hsa-miR-148b-3p, hsa-miR-155-5p, hsa-miR-17-5p, hsa-miR-19a-3p, hsa-miR-203a-3p, hsa-miR-335-5p, hsa-miR-373-3p, hsa-miR-375-3p, hsa-miR-422a, hsa-miR-490-5p

microRNA set: regulation of actin filament organization (GO:0110053)
